Relations of Homo sapiens RUBCNL in curated interaction databases, through Pathway Commons

RUBCNL interacts with BECN1 (IntAct/BioGRID) [PMID 20562859, 28514442, 33961781]; CERT1 (BioGRID) [PMID 33961781]; ERRFI1 (BioGRID) [PMID 20351267]; GRK6 (IntAct/BioGRID) [PMID 28514442, 33961781]; PIK3C3 (IntAct/BioGRID) [PMID 28514442, 33961781]; PIK3R4 (IntAct/BioGRID) [PMID 28514442, 33961781]; RUFY1 (IntAct/BioGRID) [PMID 28514442, 33961781]; SEC23B (IntAct/BioGRID) [PMID 28514442, 33961781]; SEC24A (IntAct/BioGRID) [PMID 28514442]; UVRAG (IntAct/BioGRID) [PMID 20562859, 28514442, 33961781, 35271311]; ZDHHC17 (IntAct/BioGRID) [PMID 24705354].